Organism: Bos taurus
Source: Gene Ontology annotations
Aspect: biological process
Evidence codes: IEA electronic annotation

Genes annotated directly (1):
- SLC35A1 (solute carrier family 35 member A1): involved in, IEA

GO term: CMP-N-acetylneuraminate transmembrane transport
The directed movement of CMP-N-acetylneuraminate into, out of or within a cell, or between cells, by means of some agent such as a transporter or pore.
Identifier: GO:0015782
Parent terms: is a pyrimidine nucleotide-sugar transmembrane transport
